Organism: Rattus norvegicus
Source: Rat Genome Database disease ontology annotations
Evidence codes: IEP expression pattern; IMP mutant phenotype; ISO sequence orthology

Genes annotated directly (12):
- Alpi (alkaline phosphatase, intestinal): IMP PMID:28985873
- Tlr4 (toll-like receptor 4): ISO from CTD PMID:35390362
- Gper1<em1Bj>: ameliorates, IMP PMID:30354811
- Bdnf (brain-derived neurotrophic factor): ISO PMID:30417952
- Gper1 (G protein-coupled estrogen receptor 1): ameliorates, IMP PMID:30354811
- Gabra1 (gamma-aminobutyric acid type A receptor subunit alpha 1): ISO PMID:30417952
- Socs1 (suppressor of cytokine signaling 1): ISO PMID:30820436
- Il21 (interleukin 21): treatment, IEP PMID:32227764
- Il10 (interleukin 10): treatment, IEP PMID:32227764
- Foxp3 (forkhead box P3): treatment, IEP PMID:32227764
- Nlrp3 (NLR family, pyrin domain containing 3): ISO from CTD PMID:40602439
- Rorc (RAR-related orphan receptor C): treatment, IEP PMID:32227764

Disease: Dysbiosis
Changes in quantitative and qualitative composition of MICROBIOTA. The changes may lead to altered host microbial interaction or homeostatic imbalance that can contribute to a disease state often with inflammation.
Identifier: DOID:9007204
Synonyms: Disbacterioses; Disbacteriosis; Disbioses; Disbiosis; Dysbacterioses; Dysbacteriosis
Parent terms: is a Pathologic Processes
